Leukemia_Pellagatti06_40genes
Homo sapiens, GeneSigDB

Table 3. The most significant genes expressed at higher or lower levels in MDS del(5q) The average ratio and range is shown for each gene in the MDS del(5q)  MDS with a normal karyotype  and MDS with other karyotype groups.

Tissue: Leukemia
Study organism: Human
Platform: affy_U133Plus2
Source paper: PMID 16527891, Table31

Genes (37):
AKIRIN2, ARPC2, BRD8, C5orf15, CAMLG, CAPZA2, CDK2AP1, CORO1C, CPEB2, CSNK1A1, DELE1, EIF2S3, EPB41L4A-AS1, H2AC8, H2BC12, H2BC8, H3C4, H3C8, H4C8, HARS1, ITM2A, L3MBTL4, LETMD1, LPP, MYL6,
NOA1, OGT, PMPCB, PPARGC1B, QTMAN, RBM19, RBM22, SH3BGRL, TRAK1, TXNDC15, UBXN1, ZFAND6
